Rickettsia akari: curated Gene Ontology annotations
Source: UniProt-GOA
Evidence codes: ISS sequence or structural similarity

methionyl-tRNA formyltransferase activity (molecular function, GO:0004479)
- fmt (Methionyl-tRNA formyltransferase): enables, ISS
